Relations of Homo sapiens SEC24D in curated interaction databases, through Pathway Commons

SEC24D interacts with AMTN (IntAct/BioGRID) [PMID 28514442]; ARFIP1 (BioGRID) [PMID 26344197]; C9orf152 (BioGRID) [PMID 33961781]; CAPZB (BioGRID) [PMID 35271311]; CARS1 (BioGRID) [PMID 22863883]; CD2AP (BioGRID) [PMID 26344197]; CDK16 (IntAct) [PMID 16091426]; CDK18 (IntAct) [PMID 16091426]; CFTR (IntAct) [PMID 36012204]; DCTN1 (BIND) [PMID 15580264]; ERN1 (IntAct) [PMID 25742138]; EWSR1 (IntAct/BioGRID) [PMID 25416956]; FAM114A1 (BioGRID) [PMID 22863883]; GCNT1 (IntAct) [PMID 23027862]; GTF2E2 (BioGRID) [PMID 22863883]; H1-2 (BioGRID) [PMID 22863883]; HNF4A (BIND) [PMID 14988562]; IFITM1 (BioGRID) [PMID 34709727]; IFITM3 (BioGRID) [PMID 34709727]; IL17F (BioGRID) [PMID 33961781]; LGALS9 (BioGRID) [PMID 31995728]; LMO4 (IntAct/BioGRID/HPRD) [PMID 15231748]; MYC (BioGRID) [PMID 35013218]; MYCN (BioGRID) [PMID 35013218]; NAAA (BioGRID) [PMID 26186194].
SEC24D interacts with NRBF2 (BioGRID) [PMID 35271311]; NTRK1 (BioGRID) [PMID 25921289]; PICALM (BioGRID) [PMID 22939629]; PLEKHA3 (BioGRID) [PMID 33961781]; PLEKHO1 (IntAct/BioGRID) [PMID 28514442, 33961781]; PLPPR2 (IntAct/BioGRID) [PMID 26186194, 28514442]; PRRC1 (BioGRID) [PMID 33961781]; PXN (BioGRID) [PMID 22863883]; RAD23A (BioGRID) [PMID 19292762]; RIGI (BioGRID) [PMID 32513696]; RSU1 (BioGRID) [PMID 22863883]; SAR1A (BioGRID) [PMID 35844135]; SAR1B (BioGRID) [PMID 35844135]; SEC13 (BioGRID) [PMID 30596474]; SEC16A (BioGRID) [PMID 30596474]; SEC23A (IntAct/BioGRID) [PMID 18843296, 26344197, 32296183, 33961781, 35271311]; SEC23B (IntAct/BioGRID/HPRD) [PMID 16189514, 21516116, 25416956, 26344197, 30596474, 31515488 and 3 more]; SEC24A (BioGRID) [PMID 22939629, 26344197]; SEC24C (BioGRID) [PMID 22939629, 26344197]; SEC31A (BioGRID) [PMID 27716508]; SF3B4 (IntAct/BioGRID) [PMID 25416956]; SH3KBP1 (BioGRID) [PMID 26344197]; SHMT2 (BioGRID) [PMID 22863883]; SLC13A2 (IntAct/BioGRID) [PMID 28514442]; SRA1 (BioGRID) [PMID 33961781].
SEC24D interacts with TAX1BP1 (BioGRID) [PMID 33545068]; THUMPD3 (BioGRID) [PMID 22863883]; TMA16 (IntAct/BioGRID) [PMID 28514442]; TMED2 (IntAct) [PMID 20427317]; TP53 (BioGRID) [PMID 29653964]; TRIM67 (BioGRID) [PMID 36215168]; USP48 (BioGRID) [PMID 22863883, 33903120]; VCP (BioGRID) [PMID 29540532]; VIRMA (BioGRID) [PMID 29507755]; VPS29 (BioGRID) [PMID 22863883]; WWP2 (IntAct/BioGRID) [PMID 21516116]; XPO1 (BioGRID) [PMID 26673895].
SEC24D is in a complex with SAR1A (IntAct) [PMID 14681455, 27413010, 30065114, 35101600, 36594468]; SAR1B (IntAct) [PMID 14681455, 27413010, 30065114, 35101600, 36594468]; SEC13 (IntAct) [PMID 14681455, 27413010, 30065114, 35101600, 36594468]; SEC24A (IntAct) [PMID 14681455, 27413010, 30065114, 35101600, 36594468]; SEC24B (IntAct) [PMID 14681455, 27413010, 30065114, 35101600, 36594468]; SEC24C (IntAct) [PMID 14681455, 27413010, 30065114, 35101600, 36594468]; SEC31A (IntAct) [PMID 14681455, 27413010, 30065114, 35101600, 36594468]; SEC31B (IntAct) [PMID 14681455, 27413010, 30065114, 35101600, 36594468].